Organism: Homo sapiens
Source: miEAA, NPInter precursor

microRNAs (3):
hsa-mir-107, hsa-mir-29c, hsa-mir-30c-1

microRNA set: NONHSAG022922
